Relations of Saccharomyces cerevisiae CLN2 in curated interaction databases, through Pathway Commons

CLN2 interacts with ABP1 (IntAct) [PMID 19841731]; ACE2 (BioGRID) [PMID 15200949]; CCR4 (BioGRID) [PMID 29158339]; CDC25 (IntAct/BioGRID) [PMID 15200949, 19841731]; CDC34 (BioGRID) [PMID 7835341]; CDH1 (BioGRID) [PMID 11566880, 15200949]; CKS1 (IntAct/BioGRID) [PMID 10913169, 11805826, 15200949, 16429126, 20489023]; CPA1 (IntAct) [PMID 16429126]; CPA2 (IntAct) [PMID 16429126]; ENO1 (IntAct) [PMID 16429126]; FAR1 (IntAct/BioGRID) [PMID 8066461, 8395009, 9632750, 15200949, 20489023, 24909323]; FAS1 (IntAct) [PMID 16429126]; MSS51 (IntAct) [PMID 16429126]; NAB2 (BioGRID) [PMID 19840948]; RPL18A (IntAct) [PMID 16429126]; RPN2 (IntAct) [PMID 16429126]; SKP1 (BioGRID) [PMID 9346238, 9819356, 15200949]; SSA1 (IntAct) [PMID 19536198]; SSA2 (IntAct) [PMID 16429126, 19536198]; TIF1 (IntAct) [PMID 16429126]; VAC14 (IntAct/BioGRID) [PMID 20489023].
CLN2 is in a complex with CKS1 (IntAct) [PMID 14681455].